Organism: Homo sapiens
Source: Harmonizome dataset HMDB Metabolites of Enzymes
Set type: metabolite
Association: protein-metabolite associations by manual literature curation
Measurement: association by literature curation

Genes (34):
- DGAT1 (diacylglycerol O-acyltransferase 1)
- MOGAT2 (monoacylglycerol O-acyltransferase 2)
- SLC27A1 (solute carrier family 27 member 1)
- LIPF (lipase F, gastric type)
- APOA4 (apolipoprotein A4)
- LIPG (lipase G, endothelial type)
- CPT1A (carnitine palmitoyltransferase 1A)
- MTTP (microsomal triglyceride transfer protein)
- P4HB (prolyl 4-hydroxylase subunit beta)
- LIPA (lipase A, lysosomal acid type)
- CES1 (carboxylesterase 1)
- DGAT2 (diacylglycerol O-acyltransferase 2)
- MOGAT1 (monoacylglycerol O-acyltransferase 1)
- CPT1B (carnitine palmitoyltransferase 1B)
- CEL (carboxyl ester lipase)
- APOE (apolipoprotein E)
- LIPE (lipase E, hormone sensitive type)
- PNPLA4 (patatin like domain 4, phospholipase and triacylglycerol lipase)
- MOGAT3 (monoacylglycerol O-acyltransferase 3)
- CETP (cholesteryl ester transfer protein)
- APOB (apolipoprotein B)
- PNPLA3 (patatin like domain 3, 1-acylglycerol-3-phosphate O-acyltransferase)
- CD36 (CD36 molecule (CD36 blood group))
- PLB1 (phospholipase B1)
- CPT2 (carnitine palmitoyltransferase 2)
- APOA5 (apolipoprotein A5)
- PNLIPRP2 (pancreatic lipase related protein 2 (gene/pseudogene))
- PNLIP (pancreatic lipase)
- APOC3 (apolipoprotein C3)
- MGLL (monoglyceride lipase)
- APOA1 (apolipoprotein A1)
- LPL (lipoprotein lipase)
- PNLIPRP1 (pancreatic lipase related protein 1)
- LIPC (lipase C, hepatic type)

Set: TG(15:0/14:1(9Z)/20:2n6)
Link: http://www.hmdb.ca/metabolites/HMDB43179
